Regulator: ISL2 (ISL LIM homeobox 2)
Organism: Homo sapiens
Source: RegNetwork

Targets (3):
ISL1, LHX3, ISL2
